# Carcinoma Hepatocellular

Organism: Mus musculus
Source: miEAA, miRWalk Diseases mature

microRNAs (4):
- mmu-miR-181b-5p
- mmu-miR-194-5p
- mmu-miR-195a-5p
- mmu-miR-221-3p
